PDE11A
Homo sapiens, miEAA, NPInter mature

microRNAs (8):
hsa-miR-181b-5p hsa-miR-654-3p hsa-miR-548k hsa-miR-4262 hsa-miR-181d-5p hsa-miR-181a-3p hsa-miR-181c-3p hsa-miR-543
